microRNA set: Spn
Species: Mus musculus
Database: miEAA, miRTarBase mature

microRNAs (4):
mmu-miR-3069-3p, mmu-miR-1199-5p, mmu-miR-3095-3p, mmu-miR-3093-3p
